Gene set: proton transport (GO:0015992)
Species: Drosophila melanogaster
Database: FlyEnrichr library GO Biological Process 2018
Set type: genes annotated to a Gene Ontology biological process

Genes (22):
- ATPsynB (ATP synthase, subunit B)
- ATPsynbeta (ATP synthase, beta subunit)
- ATPsynbetaL (ATP synthase, beta subunit-like)
- ATPsynC (ATP synthase, subunit C)
- ATPsynCF6 (ATP synthase, coupling factor 6)
- ATPsynD (ATP synthase, subunit D)
- ATPsyndelta (ATP synthase, delta subunit)
- ATPsynE (ATP synthase, subunit E)
- ATPsynepsilonL (ATP synthase, epsilon subunit-like)
- ATPsynF (ATP synthase, subunit F)
- ATPsynG (ATP synthase, subunit G)
- ATPsyngamma (ATP synthase, gamma subunit)
- ATPsynO (ATP synthase, oligomycin sensitivity conferring protein)
- blw (bellwether)
- CG10731 (uncharacterized protein)
- Letm1 (Leucine zipper and EF-hand containing transmembrane protein 1)
- Ndae1 (Na[+]-driven anion exchanger 1)
- sun (stunted)
- Ucp4A (Uncoupling protein 4A)
- Ucp4B (Uncoupling protein 4B)
- Ucp4C (Uncoupling protein 4C)
- Vha44 (Vacuolar H[+] ATPase 44kD subunit)
